Organism: Rattus norvegicus
Source: Rat Genome Database disease ontology annotations
Evidence codes: ISO sequence orthology

Genes annotated directly (40):
- Alkbh8 (alkB homolog 8, tRNA methyltransferase): ISO from ClinVar PMID:25741868
- Arsb (arylsulfatase B): ISO from ClinVar PMID:10923267
- Aspm (assembly factor for spindle microtubules): ISO from ClinVar PMID:25741868
- Hibch (3-hydroxyisobutyryl-CoA hydrolase): ISO from ClinVar PMID:17160907
- Lrpprc (leucine-rich pentatricopeptide repeat containing): ISO from ClinVar PMID:25741868
- Trpv4 (transient receptor potential cation channel, subfamily V, member 4): ISO from ClinVar PMID:15152081
- Slc39a13 (solute carrier family 39 member 13): ISO from CTD PMID:18985159
- Galns (galactosamine (N-acetyl)-6-sulfatase): ISO from ClinVar PMID:10814710
- Kmt2e (lysine methyltransferase 2E): ISO from ClinVar PMID:25741868
- Gnas (GNAS complex locus): ISO from ClinVar PMID:25741868
- Mtfmt (mitochondrial methionyl-tRNA formyltransferase): ISO from ClinVar PMID:22499348
- Cntnap2 (contactin associated protein 2): ISO from ClinVar PMID:19896112
- Rps6ka3 (ribosomal protein S6 kinase A3): ISO from ClinVar PMID:25741868
- Col1a2 (collagen type I alpha 2 chain): ISO from ClinVar PMID:17078022
- Pogz (pogo transposable element derived with ZNF domain): ISO from ClinVar PMID:25741868
- Gria3 (glutamate ionotropic receptor AMPA type subunit 3): ISO from ClinVar PMID:29016847
- Kcnq2 (potassium voltage-gated channel subfamily Q member 2): ISO from ClinVar PMID:12742592
- Fbn1 (fibrillin 1): ISO from ClinVar PMID:17576681
- Ltbp3 (latent transforming growth factor beta binding protein 3): ISO from CTD PMID:11790802
- Lmna (lamin A/C): ISO from ClinVar PMID:10080180
- Chrng (cholinergic receptor nicotinic gamma subunit): ISO from ClinVar PMID:16826520
- Extl3 (exostosin-like glycosyltransferase 3): ISO from ClinVar PMID:25741868
- Plod1 (procollagen-lysine, 2-oxoglutarate 5-dioxygenase 1): ISO from CTD PMID:15666309
- Klhl17 (kelch-like family member 17): ISO from ClinVar PMID:32641753
- Parp1 (poly (ADP-ribose) polymerase 1): ISO from CTD PMID:20561897
- Ctsa (cathepsin A): ISO from ClinVar PMID:10333491
- Snapc4 (small nuclear RNA activating complex, polypeptide 4): ISO from ClinVar PMID:36965478
- Arf3 (ARF GTPase 3): ISO from ClinVar PMID:25741868
- Dennd5b (DENN domain containing 5B): ISO from ClinVar PMID:25741868
- Xylt2 (xylosyltransferase 2): ISO from ClinVar PMID:26027496
- Slc26a2 (solute carrier family 26 member 2): ISO from CTD PMID:18925670
- Sall1 (spalt-like transcription factor 1): ISO from ClinVar PMID:28492532
- Elp1 (elongator acetyltransferase complex subunit 1): ISO PMID:11097445
- Sin3a (SIN3 transcription regulator family member A): ISO from ClinVar PMID:25741868
- Crebbp (CREB binding lysine acetyltransferase): ISO from ClinVar PMID:25741868
- Efl1 (elongation factor like GTPase 1): ISO from ClinVar PMID:25741868
- Dmd (dystrophin): ISO from ClinVar PMID:11524473
- Hnrnpk (heterogeneous nuclear ribonucleoprotein K): ISO from ClinVar PMID:25741868
- Dlg4 (discs large MAGUK scaffold protein 4): ISO from ClinVar PMID:25741868
- Gli3 (GLI family zinc finger 3): ISO from ClinVar PMID:20672375

Genes annotated directly: ISO from ClinVar (5):
Nsd2, Puf60, Smc1a, Trrap, Npr2

Further genes annotated to more specific terms (37):
Actb, Adar, Ap4s1, Arid1a, Arvcf, Atp1a3, Cacna1c, Cdk13, Clec3b, Deaf1, Dysf, Efemp1, Ercc6, Fbn2, Fkbp14, Gpd1, H1f4, Hoxa11, Hoxc10, Hoxd10, Hoxd11, L1cam, Lama2, Med13l, Myt1l,
Nbas, Nfix, Pdzd4, Pgap3, Piezo2, Sgsh, Slc22a5, Sos1, Srd5a3, Tgfbr1, Tgfbr2, Vps13b

Disease: kyphosis
A bone structure disease that has material basis in an abnormal curvature located in vertebral column.
Identifier: DOID:4667
Synonyms: kyphoses; kyphosis deformity of spine
Parent terms: is a Spinal Curvatures
Child terms with annotated genes: Kahrizi syndrome (1); parastremmatic dwarfism (1); Scheuermann's disease (3); Kyphoscoliosis (37)
